GO term: [acyl-carrier-protein] phosphodiesterase activity
Species: Pseudomonas aeruginosa PAO1
Database: Gene Ontology annotations
Description: Catalysis of the reaction: [acyl-carrier protein] + H2O = 4'-phosphopantetheine + apoprotein.
Identifier: GO:0008770
Synonyms: [acyl-carrier protein] phosphodiesterase activity; ACP phosphodiesterase activity
Parent terms: is a phosphoric diester hydrolase activity; is a catalytic activity, acting on a protein
Aspect: molecular function
Evidence codes: IBA biological aspect of ancestor; IEA electronic annotation

Genes annotated directly (1):
- PA4353 (hypothetical protein): enables, IEA; IBA
